Organism: Mus musculus (genes given as human orthologs)
Source: Harmonizome dataset Allen Brain Atlas Adult Mouse Brain Tissue Gene Expression Profiles
Set type: tissue
Association: gene-tissue associations by differential expression of gene across tissues
Measurement: gene expression by in situ hybridization

High expression (238):
GJC1, IFNB1, TMEM131, RAMP3, MYO5A, EXTL3, ADARB2, EML3, PTPN4, IRAG1, SLC35E2B, PLEKHG1, FRYL, ABHD12B, MB21D2, ERO1B, NSMF, PRKCD, SYT9, LEF1, KCNC2, SOCS6, LRTM2, FLNB, TTC19,
PTPN3, LHFPL6, SH3D19, MCU, ADARB1, CEND1, GPR12, PEAK1, TAFA4, GABRA4, NTNG1, FHDC1, CCDC136, ADGRA1, BMERB1, DDAH1, TLN2, RAB37, GSS, ZMAT4, SAMD5, BOK, RGS16, CLMN, SPTLC2,
SECISBP2L, GRM1, PDP1, ZNF804A, RORA, KDM3B, NUP37, SHISAL1, MRPS28, AGFG1, XYLT2, PPP4R4, CRYBB3, IYD, UROS, GABBR2, RASL11A, CRYBG1, ANAPC7, ADAMTS19, CACNA1C, SLITRK6, GLRX2, VANGL1, MYO5C,
AFAP1, RHOU, AMOTL1, TSPAN14, TLCD4, EML1, TNNT1, ESYT2, OSBPL5, CNTN4, GDF11, CHRNA4, SHC3, GPC1, NT5DC3, RAB4A, RAB3C, AVPI1, FAM110B, ANKRD34C, INPP4B, LRRTM1, IAH1, PAXX, GABRB2,
EPHA1, HRH3, GDPD5, SLC25A37, NEK1, OLR1, CACNB2, PDZD8, PPP2R5D, SLC11A1, NIN, IGF1R, SHC1, GRID2IP, RHOB, L1CAM, GLIPR2, GALNT17, RBFOX1, KCNJ12, IFT57, ELMO1, OGG1, ARL3, GPR151,
NRIP3, SCUBE2, PLCB4, SLC29A1, TCF7L2, C11orf87, GBE1, BOD1L1, ADAMTS15, PLGRKT, ZDHHC22, PALM2AKAP2, PHKA2, CTNND1, CHRNB2, CCDC134, OGFRL1, PSTPIP1, LAMP2, GGT7, GTF2IRD1, RRP9, CACNA1G, INPP5A, F2R,
POU5F2, PRKCH, UNC5C, FRAS1, MRGBP, GABRD, SCAI, CREG1, EPO, SNX29, PMVK, SEPTIN10, AKR1E2, MYO1B, LYPD6, HDAC9, PPARD, REV1, VWA3B, UNC80, TEKT5, FAM20C, SYNJ2, SLITRK3, CAMK1D,
CTNNBIP1, RIMS3, CLVS2, RTTN, CTNNB1, FAR2, PRKG2, SNX31, CDYL, TRPM6, ZBTB38, TP63, ADGRF5, SASH1, B4GALT5, GRK3, OPN3, MEGF9, DCLK2, EHBP1, KLHL11, LRRN2, RNF220, MICAL2, ATP10A,
KCNQ3, GPR4, TBC1D25, KRT18, PCDHA5, CNKSR3, ZFAND6, MIF4GD, ZAP70, DGKI, CAPN10, YBEY, THEMIS, STARD6, IRS2, CYP46A1, ATP11C, PHACTR4, PROX1, SCN2B, PCP4, WNK2, RIT1, PKP2, NCAPD3,
CACNG5, SLC23A2, NDUFA10, RORB, DNAAF19, TMEM150A, DIXDC1, SIAH1, TECTA, ZNF423, DCAKD, SPTAN1, OR52B4

Low expression (105):
MCEMP1 CCL1 GRXCR2 LYZL4 RBMX2 BEST2 STKLD1 DET1 PTPRU CAMP TSR3 PAX9 ITIH1 FSCN3 GARIN5A SLC5A11 EPB41L1 MTHFD2 FGF4 PARM1 TRIQK MED9 CPA1 COL6A1 PGR
GPR85 SRGAP3 PLD1 PKD1L3 HOXA6 SSBP2 SERPINI1 SEMA3A GCNT2 LIPH DNASE2 ARFIP1 MKRN1 PABPC4 TMEM117 FIGNL1 TNFRSF11B EGLN3 CBLC ENGASE NEU2 FRG1 PENK SCG3 COQ4
SLC26A8 CYP39A1 CABYR LEP ACTL7B BIRC5 ALDH1L2 CNR1 STK40 GOLGA7B DMBX1 APLF SRMS TAS2R40 TAS2R7 MARCHF1 KCNC4 GPR87 ADAM33 MAPK12 MOB3B EPX KRT34 ZNF362 SAMD3
WASHC1 GIPC2 ARHGAP5 PKIG SLC19A2 GORASP1 UBL4A RBL1 SLC67A2 ICAM1 PGGHG OTX1 SLC14A2 ZG16 MRPS6 CLDN6 SFRP1 AURKC PON3 RYR2 IHH ADGRL2 REX1BD RHOQ FGF19
OOSP2 ERAP1 PKHD1 SLC27A2 CCT8L2

Gene set: lateral part of alar p2
